# stem cell population maintenance

Organism: Homo sapiens
Source: miEAA, miRPathDB GO Biological process mature

microRNAs (32):
- hsa-miR-92a-3p
- hsa-miR-26a-5p
- hsa-miR-146a-5p
- hsa-miR-140-5p
- hsa-miR-744-5p
- hsa-miR-29b-3p
- hsa-miR-138-5p
- hsa-miR-9-5p
- hsa-miR-218-5p
- hsa-miR-145-5p
- hsa-miR-1181
- hsa-miR-3618
- hsa-miR-9-3p
- hsa-miR-199b-5p
- hsa-let-7b-5p
- hsa-miR-125a-5p
- hsa-let-7c-3p
- hsa-miR-196b-5p
- hsa-miR-101-3p
- hsa-miR-196a-5p
- hsa-miR-34c-3p
- hsa-miR-326
- hsa-miR-27a-3p
- hsa-miR-221-3p
- hsa-miR-452-5p
- hsa-miR-524-5p
- hsa-miR-199a-5p
- hsa-miR-34a-5p
- hsa-miR-624-3p
- hsa-miR-223-3p
- hsa-miR-206
- hsa-miR-153-3p
